Organism: Homo sapiens
Source: Harmonizome dataset Pathway Commons Protein-Protein Interactions
Set type: interacting protein
Association: protein-protein associations from low-throughput or high-throughput protein-protein interaction data
Measurement: association by data aggregation

Genes (8):
- CSNK2B (casein kinase 2 beta)
- MITD1 (microtubule interacting and trafficking domain containing 1)
- MRPS28 (mitochondrial ribosomal protein S28)
- MRPS9 (mitochondrial ribosomal protein S9)
- NUDC (nuclear distribution C, dynein complex regulator)
- TK1 (thymidine kinase 1)
- TRIM3 (tripartite motif containing 3)
- UBC (ubiquitin C)

Gene set: KIF21B
kinesin family member 21B. This gene encodes a member of the kinesin superfamily. Kinesins are ATP-dependent microtubule-based motor proteins that are involved in the intracellular transport of membranous organelles. Single nucleotide polymorphisms in this gene are associated with inflammatory bowel disease and multiple sclerosis. Alternatively spliced transcript variants encoding multiple isoforms have been observed for this gene. [provided by RefSeq, Nov 2011] (NCBI Entrez Gene Database, 23046)
Link: http://www.ncbi.nlm.nih.gov/gene/23046
